Compound: PRELADENANT
Species: Homo sapiens
Database: DGIdb

Targets (4):
- ADORA1 (adenosine A1 receptor): inhibitor; GuideToPharmacology
- ADORA2A (adenosine A2a receptor): inhibitor; ChEMBL, GuideToPharmacology, TTD, TdgClinicalTrial
- ADORA2B (adenosine A2b receptor): inhibitor; GuideToPharmacology
- ADORA3 (adenosine A3 receptor): inhibitor; GuideToPharmacology
